Organism: Macaca mulatta
Source: Gene Ontology annotations
Aspect: molecular function
Evidence codes: IEA electronic annotation

Genes annotated directly (2):
- GMPR: enables, IEA
- GMPR2: enables, IEA

GO term: GMP reductase activity
Catalysis of the reaction: IMP + NADP+ + NH4 = GMP + 2 H+ + NADPH.
Identifier: GO:0003920
Parent terms: is a oxidoreductase activity, acting on other nitrogenous compounds as donors, with NAD or NADP as acceptor
